Organism: Mus musculus
Source: Alliance of Genome Resources disease annotations
Evidence codes: IEA electronic annotation

Associated genes (4):
- Itga2 (integrin alpha 2): implicated via orthology, IEA based on ITGA2 (Hsa)
- Itga2b (integrin alpha 2b): implicated via orthology, IEA based on ITGA2B (Hsa)
- Plat (plasminogen activator, tissue): implicated via orthology, IEA based on PLAT (Hsa)
- Vwf: marker via orthology, IEA based on VWF (Hsa)

Disease: von Willebrand's disease 1
A von Willebrand's disease characterized by quantitative partial deficiency of circulating VWF that has material basis in heterozygous mutation in the VWF gene on chromosome 12p13.
Identifier: DOID:0060573
Synonyms: von Willebrand disease I; von Willebrand disease type 1; von Willebrand disease type I; VWD1; VWD, TYPE 1
Parent terms: is a von Willebrand's disease
